Organism: Homo sapiens
Source: Orphanet rare diseases and associated genes

Associated genes (1):
- UBA1 (ubiquitin like modifier activating enzyme 1): disease-causing somatic mutation(s), PMID:33108101

Disease: VEXAS syndrome
A rare autoinflammatory syndrome characterized by adult onset of rheumatologic manifestations such as recurrent fever, skin and pulmonary inflammation, ear and nose chondritis, vasculitis, deep vein thrombosis, and arthralgia. Laboratory examination reveals progressive hematologic abnormalities including macrocytic anemia and thrombocytopenia, as well as elevated inflammatory markers. Bone marrow biopsy shows hypercellularity and signs of bone marrow dysplasia. The disease primarily occurs in males and is caused by somatic mutations on chromosome Xp11.
Identifier: ORPHA:596753
Parent terms: is a Autoinflammatory syndrome with skin involvement; is a Predominantly medium-vessel vasculitis; is a Unclassified autoinflammatory syndrome
